# increased pre-tRNA level during vegetative growth

Organism: Schizosaccharomyces pombe
Source: PomBase single-locus phenotype annotations

A cell phenotype observed in the vegetative growth phase of the life cycle in which the amount of one or more transfer RNA precursor(s) (pre-tRNA) measured in a cell is higher than normal. Total pre-tRNA or a specific pre-tRNA may be affected.

Genes whose perturbation gives this phenotype (5):
- maf1 (RNA polymerase III-inhibiting protein Maf1): maf1-7E (amino_acid_mutation, Not assayed or wild type, quantitative PCR) PMID:31833215; maf1delta (deletion, quantitative PCR) PMID:31833215
- ppa1 (serine/threonine protein phosphatase PP2A catalytic subunit Ppa1): ppa1delta (deletion, quantitative PCR) PMID:31833215
- ppa2 (serine/threonine protein phosphatase PP2A catalytic subunit Ppa2): ppa2delta (deletion, quantitative PCR) PMID:31833215
- pph3 (serine/threonine protein phosphatase): pph3delta (deletion, quantitative PCR) PMID:31833215
- sla1 (La-motif domain-containing protein): sla1+ (wild_type, Overexpression, transcript expression level) PMID:29330317

Identifier: FYPO:0006749
Synonyms: increased pre-tRNA transcript level during vegetative growth; increased transfer RNA precursor level during vegetative growth; increased tRNA primary transcript level during vegetative growth
Parent terms: is a altered tRNA or precursor level during vegetative growth; is a increased ncRNA level during vegetative growth
